# relocalizes

Organism: Homo sapiens
Source: Harmonizome dataset GeneRIF Biological Term Annotations
Set type: biological term
Association: gene-biological term associations from literature-supported statements describing functions of genes
Measurement: association by literature curation

Genes (10):
- CHUK (component of inhibitor of nuclear factor kappa B kinase complex)
- ELK1 (ETS transcription factor ELK1)
- ITGA5 (integrin subunit alpha 5)
- ITGB3 (integrin subunit beta 3)
- LCP2 (lymphocyte cytosolic protein 2)
- NECTIN1 (nectin cell adhesion molecule 1)
- NPM1 (nucleophosmin 1)
- PML (PML nuclear body scaffold)
- PPARGC1A (PPARG coactivator 1 alpha)
- RIGI (RNA sensor RIG-I)
